Organism: Drosophila melanogaster
Source: FlyBase gene groups

Members (3):
- CG1578 (uncharacterized protein)
- Gs1 (Glutamine synthetase 1)
- Gs2 (Glutamine synthetase 2)

Gene group: Acid-ammonia ligases (AMMLIG)
Identifier: FBgg0000838
Parent terms: subgroup of Carbon-nitrogen ligases (CNLIG)
